Organism: Homo sapiens
Source: Gene Ontology annotations
Aspect: biological process
Evidence codes: IEA electronic annotation

Genes annotated directly (1):
- NRIP1 (nuclear receptor interacting protein 1): involved in, IEA

GO term: ovarian follicle rupture
Disruption of theca cell layer releasing follicular fluid and/or the oocyte.
Identifier: GO:0001543
Parent terms: is a ovulation cycle process; part of ovulation from ovarian follicle
